Gene list: nod1
Organism: Homo sapiens
Source: Harmonizome dataset GeneRIF Biological Term Annotations
Set type: biological term
Association: gene-biological term associations from literature-supported statements describing functions of genes
Measurement: association by literature curation
nucleotide-binding oligomerization domain containing 1. This gene encodes a member of the NOD (nucleotide-binding oligomerization domain) family. This member is a cytosolic protein. It contains an N-terminal caspase recruitment domain (CARD), a centrally located nucleotide-binding domain (NBD), and 10 tandem leucine-rich repeats (LRRs) in its C terminus. The CARD is involved in apoptotic signaling, LRRs participate in protein-protein interactions, and mutations in the NBD may affect the process of oligomerization and subsequent function of the LRR domain. This protein is an intracellular pattern-recognition receptor (PRR) that initiates inflammation in response to a subset of bacteria through the detection of bacterial diaminopimelic acid. Multiple alternatively spliced transcript variants differring in the 5' UTR have been described, but the full-length nature of these variants has not been determined. [provided by RefSeq, Oct 2009] (NCBI Entrez Gene Database, 10392)

Genes (25):
ANKRD17 CARD6 CD34 CXCL8 DEFB104A DEFB4A IFIH1 IFNG IL32 IRF9 ITGA5 MYD88 NFKB1 NLRP3 NOD1 NOD2 PSMA7 RIGI RIPK2 SUGT1 TLR2 TLR4 TLR8 UBC XIAP
